RAB27B (Homo sapiens): relations recorded in curated interaction databases

RAB27B interacts with AHSA1 (HPRD) [PMID 14699162]; AKAP1 (BioGRID) [PMID 34079125]; BDH2 (IntAct/BioGRID) [PMID 28514442]; CA9 (BioGRID) [PMID 28692057]; CAV1 (IntAct/DIP) [PMID 19706440]; CCDC186 (IntAct/BioGRID) [PMID 28514442, 33961781]; CCR1 (BioGRID) [PMID 33961781]; CHM (IntAct/BioGRID) [PMID 28514442, 33961781]; CHML (IntAct/BioGRID) [PMID 28514442, 33961781]; CINP (BioGRID) [PMID 33961781]; DES (BioGRID) [PMID 33961781]; DHPS (IntAct/BioGRID) [PMID 25416956, 32296183]; ESR2 (BioGRID) [PMID 29509190]; GBA1 (IntAct/BioGRID) [PMID 28514442, 33961781]; GNG8 (BioGRID) [PMID 33961781]; GORASP2 (IntAct/BioGRID) [PMID 32296183]; HRAS (BioGRID) [PMID 30639242]; LMNA (BioGRID) [PMID 32344865]; MLPH (IntAct/BioGRID/HPRD) [PMID 11856727, 11980908, 32296183, 33961781]; MYRIP (IntAct/BioGRID) [PMID 32296183]; NUP35 (BioGRID) [PMID 32344865]; OTULINL (BioGRID) [PMID 31056421]; PRNP (BioGRID) [PMID 29791485]; RAB27A (BioGRID) [PMID 33961781]; RABGAP1L (BioGRID) [PMID 35320721].
RAB27B interacts with RPH3A (IntAct/BioGRID) [PMID 32296183]; RPH3AL (IntAct/BioGRID/HPRD) [PMID 12578829, 32296183]; SCARB2 (IntAct/BioGRID) [PMID 28514442, 33961781]; SOX2 (BioGRID) [PMID 34732716]; SSUH2 (BioGRID) [PMID 33961781]; SYTL1 (IntAct/BioGRID) [PMID 11980908, 28514442, 33961781]; SYTL2 (IntAct/BioGRID) [PMID 11980908, 28514442, 33961781]; SYTL3 (IntAct/BioGRID) [PMID 28514442, 33961781]; SYTL4 (IntAct/BioGRID/HPRD) [PMID 11956164, 28514442, 33961781]; SYTL5 (IntAct/BioGRID) [PMID 25416956, 28514442, 31515488, 32296183, 33961781]; TEX101 (IntAct) [PMID 30097533].